Human betaherpesvirus 6 U94, Rep (gene: U94)
Homo sapiens, Enrichr library Virus-Host PPI P-HIPSTer 2020

Set type: human proteins that interact, or are predicted to interact, with a virus or viral protein
Resource: http://phipster.org/

Genes (24):
- VCP (valosin containing protein)
- UBD (ubiquitin like modifier D)
- STAT3 (signal transducer and activator of transcription 3)
- CTNNB1 (catenin beta 1)
- ATM (ATM serine/threonine kinase)
- ELAVL1 (ELAV like RNA binding protein 1)
- HSP90AA1 (heat shock protein 90 alpha family class A member 1)
- SRC (SRC proto-oncogene, non-receptor tyrosine kinase)
- B2M (beta-2-microglobulin)
- CDK2 (cyclin dependent kinase 2)
- SUMO2 (small ubiquitin like modifier 2)
- NPM1 (nucleophosmin 1)
- SYVN1 (synoviolin 1)
- CD8A (CD8 subunit alpha)
- FN1 (fibronectin 1)
- MDM2 (MDM2 proto-oncogene)
- APP (amyloid beta precursor protein)
- PFAS (phosphoribosylformylglycinamidine synthase)
- BRCA1 (BRCA1 DNA repair associated)
- U2AF2 (U2 small nuclear RNA auxiliary factor 2)
- STAT1 (signal transducer and activator of transcription 1)
- GRB2 (growth factor receptor bound protein 2)
- CSNK2A1 (casein kinase 2 alpha 1)
- VCAM1 (vascular cell adhesion molecule 1)
